Disorders resulting from impaired renal function
Homo sapiens, Enrichr library PheWeb 2019

Set type: genes mapped to variants associated with a trait
Resource: http://pheweb.sph.umich.edu/

Genes (15):
INPP1, CRCT1, CTPS2, DNHD1, NKAIN1, LCE5A, MAF, GABRG2, RP11-204N11.1, LCE3E, OSBPL3, SLC44A3, TMEM200A, RP11-105C20.2, ST8SIA5
